# abnormal olfactory bulb glomerular layer morphology

Organism: Mus musculus (genes given as human orthologs)
Source: Harmonizome dataset MPO Gene-Phenotype Associations
Set type: phenotype
Association: gene-phenotype associations from phenotyping studies of knockout mice
Measurement: association by various assays depending on phenotype

Genes (11):
- TBR1 (T-box brain transcription factor 1)
- KIRREL3 (kirre like nephrin family adhesion molecule 3)
- ZEB1 (zinc finger E-box binding homeobox 1)
- CCDC88A (coiled-coil and HOOK domain protein 88A)
- CNGA3 (cyclic nucleotide gated channel subunit alpha 3)
- RORA (RAR related orphan receptor A)
- PINK1 (PTEN induced kinase 1)
- DLX5 (distal-less homeobox 5)
- HCN4 (hyperpolarization activated cyclic nucleotide gated potassium channel 4)
- SH2D3C (SH2 domain containing 3C)
- GUCY2D (guanylate cyclase 2D, retinal)

Link: http://www.informatics.jax.org/searches/Phat.cgi?id=MP:0009948
